# SART3

Organism: Homo sapiens
Source: Harmonizome dataset Pathway Commons Protein-Protein Interactions
Set type: interacting protein
Association: protein-protein associations from low-throughput or high-throughput protein-protein interaction data
Measurement: association by data aggregation

squamous cell carcinoma antigen recognized by T cells 3. The protein encoded by this gene is an RNA-binding nuclear protein that is a tumor-rejection antigen. This antigen possesses tumor epitopes capable of inducing HLA-A24-restricted and tumor-specific cytotoxic T lymphocytes in cancer patients and may be useful for specific immunotherapy. This gene product is found to be an important cellular factor for HIV-1 gene expression and viral replication. It also associates transiently with U6 and U4/U6 snRNPs during the recycling phase of the spliceosome cycle. This encoded protein is thought to be involved in the regulation of mRNA splicing. [provided by RefSeq, Jul 2008] (NCBI Entrez Gene Database, 9733)

Genes (1199):
ATP6V1B2, PDAP1, ELOF1, COPG1, FKBP4, G3BP1, ATP6V1C1, TKFC, MYO18A, PPP2CB, FXR2, VCAM1, CLTA, RTRAF, CCT3, SPC24, CNOT11, PSMB3, ESD, TEX10, VDAC2, LASP1, UCK2, PSMA5, TNRC6B,
HNRNPA0, GP1BB, ATP2B1, ZNF239, MDH2, SCFD2, CCT5, HSP90AB4P, CLGN, RUVBL1, DECR1, FUBP1, KDM4D, PPID, LGALS1, CMSS1, CDK1, NOP58, MDN1, RPL10A, TUFM, NDUFS1, MIF, EIF3F, CCT4,
IQGAP1, DHX30, RPS12, ACP1, FUS, DNM1L, DYNC1I2, CTPS1, TUBAL3, PRKDC, GPC4, TERF1, PDIA6, EIF3D, FDFT1, GEMIN4, RMP64, RAB10, KRR1, SNRPA1, FLOT1, EDC4, PAICS, PPIH, KRT8,
HNRNPK, NUP205, CHD4, MRPL17, RACK1, USP4, NCSTN, CSTF3, STXBP2, MRPS5, PIN1, ANP32A, BYSL, ACSM3, POLDIP2, ANP32B, MBNL1, SEPTIN7, FLNC, NOMO1, VAMP8, ATP5PO, VIM, GCN1, AGO3,
TARBP2, RPL35A, SYK, XPOT, RPS13, PPP2R3B, DRAP1, PCBP1, EIF1AY, YTHDF2, MYL6, RTCB, INTS3, UBAP2L, RPL37A, CLIC1, RRM1, RPS24, PSMD11, NOPCHAP1, AGFG1, ACTN2, RBM4, USP34, UBD,
APEH, PTBP1, NPM1, TLN1, PSMD7, PLAA, SLC25A5, SNRPE, SQOR, NUDT21, CFL1, AFG3L2, POLR1A, COIL, CNOT8, PSMA4, DDX39B, SNRPD2, SNRNP70, PSMD1, NUP188, ATP5ME, PSMD6, IPPK, DNM1,
EEF1B2, GFPT1, RPS2, FAR1, SLC25A24, CCNG1, SMURF2, DNM2, LARS1, CKAP4, MACROD1, MYH14, RANBP1, PNP, LMAN2, RPLP0, EIF4A2, MCM6, YES1, ACTN4, DNAJC9, TUBB1, CBX3, LSM4, MRPS23,
SET, LYPLA1, ATAD3B, DNAJC8, IGF2R, DENND6B, SF3B3, CANX, GANAB, ANXA11, BUB3, DDX42, TUBB3, TMED1, ZNHIT3, GCC1, RPS18, HNRNPA2B1, STMN1, AXIN1, RPL17, UTP18, GPA33, SEPTIN9, MATR3,
LGALS4, RPL10, SPACA9, TUBA1A, AP2S1, SMARCA5, UBC, NIBAN1, TAGLN2, SRSF10, BCLAF1, KPNA2, YBX3, CALU, TTC9C, ALDH2, MRPS16, FBXL13, KRT2, PRDX2, MYH9, RAB7A, RAD51AP1, NSD2, PSMA3,
RPLP2, WRAP53, CPSF6, RPS3, DEXI, PSMA1, MRPS15, STOM, ALAD, CMAS, AP3S1, EZR, GOLGA7, HSP90AA1, UBA52, COPS5, DDX55, RPL24, STAT5B, PRKAG1, XRCC4, USP39, AKR7A2, UBQLN2, PTK2B,
CAPNS1, SERPINB8, HK2, SCCPDH, SF3B1, PABPC1, PLIN3, CLTC, CSDE1, TPM3, SDHA, PSMC5, LDHB, PPA1, EIF3E, VRK1, PELP1, RPS14, SETD3, INPPL1, TXN, ATP5F1C, SMCHD1, HMGN3, ATP5F1B,
MCM5, ITGB2, TSLIG3A, SUN2, EHHADH, CDK2, RPA1, IARS1, RNPS1, TMED9, RPL39L, ARL2, FMR1, MTREX, CYREN, LANCL1, NOP16, ANKRD17, PSMB6, EEF1E1, RPL8, ONECUT1, ESYT2, AP2A1, DHX9,
GTF3C3, SAR1B, HNRNPH3, H3-4, SMARCA4, CYRIA, TFRC, PDCD1, NOLC1, YWHAG, MCM3, WDR18, CPT1A, SNRPN, PPARG, ALDH1L2, CCT8, VAPA, LCP1, IDH1, BOLA2, HSPB1, AIMP2, NRDC, UPF1,
RNPEP, RPS15A, PRKACA, RAB11A, MACF1, RPL7A, RPS10, DNM3, HNRNPU, SUPT4H1, RCC2, STON2, MOGS, RUVBL2, DYNLL1, RPL22, POP7, BLVRB, EHD1, NOP10, HSP90B1, PRRC2C, DDA1, FOS, VSNL1,
HRAS, DDB1, CAPZB, KHSRP, ITGA4, SLC1A5, HSPE1, YBX1, TGS1, TSR1, SRP19, ITGB1, PCM1, UBE2S, HEATR1, SCAMP3, C8orf33, TBL2, LSM2, PGAM5, ABCD1, NOC2L, DARS1, ZRANB2, DDOST,
PTPN23, FNTA, GARIN6, GNAI2, HEATR3, HBG2, KRT6A, PSMD14, RPS21, PALM2AKAP2, STAT3, MSH2, MCM4, KLF3, FRG1, TUBB4A, PFN1, RPS7, H2AC20, NCBP3, COPB2, TOP1, MAP4, ACTR3, SNRPF,
NAPA, HSPA9, VCP, AMMECR1L, HNRNPUL1, ACTG2, EEF1A2, WDR5, NUFIP1, MCM2, IMMT, ATP1A1, IMPDH2, GAR1, TCP1, OPLAH, CHCHD2, LSM6, H1-2, SH3BP1, NSF, PSMD9, SRP72, EXOC5, AP2B1,
MRTO4, C11ORF48, PIK3R2, MOV10, PLCB3, PCLO, BZW2, COMMD5, CUL3, NHP2, RBMX, PPP2R1A, IPO5, RPL32, EPS15L1, H1-4, DDX47, POLD1, TIMM50, RPL30, GART, DDX3X, HSPA5, RPL3, AARS1,
LSM7, RPS26, TPP1, KIF2C, PRMT5, NEFM, EIF2B4, HNF4A, IDH2, SF1, SLC25A12, KDM1A, SMAD6, ZMPSTE24, ATP1A2, HADHB, DNAJA1, PRKACB, H2BC21, FAF2, IPO9, TUT1, PPL, CUL4B, TARS1,
AHCY, WDR36, FARSB, RAB1A, RPL18A, DBN1, RNF2, EFTUD2, NRBP1, SEC31A, RRP15, RAB5B, SSRP1, MYL12A, EIF4G1, RPL13, RAB35, RPL26, HMGB2, UBL5, ETF1, CTPS2, ERLIN1, CYRIB, RSL1D1,
RPS16, KRT18, IPO8, DPYSL2, TMED2, DUX3, TBC1D22B, CD9, EIF3B, HNRNPL, CAPN1, ARHGEF7, RPS20, SNX3, TUBB8, SNX2, MAPKAPK5, EEF2, TUBB, KCTD12, ATP2A1, RABEPK, GRK3, HBA2, CCT7,
EPS15, PHB2, ELAVL1, MRPS28, RAC1, NAA15, DHX15, NEK9, URB1, ALYREF, CRKL, SUPT16H, SF3A1, SRM, CCAR1, FLNA, PSMC4, SCRIB, KIF5C, PCMT1, CAND1, USP15, RPS27L, CHMP4B, WDR77,
PGGT1B, APEX1, IFRD2, RPL23A, TFAM, RCC1, PPP1CC, SLC3A2, PRDX3, APOE, SPTBN1, PSME4, EEF1A1, MTA2, PIN4, PTGES3, DYNC1LI2, YWHAB, GAPDH, DDX5, EMD, CUL4A, GNAI3, MEGF10, NUP214,
GALK1, ATP6V1E1, ATXN2L, PLEC, PI4KA, ERH, CNOT1, TMA7, PABPC4, GNAS, OTUD6B, VPS35, OBSL1, ILF3, EIF3A, PRPF31, EIF3K, SNRPD3, VTA1, UBE2O, DDX18, CAPN2, CYFIP1, SUMO2, VDAC1,
OGDH, ATAD3C, PPP1CB, SRSF9, DNAJC7, EIF3M, CAD, YARS1, EBAG9, FUBP3, DSG2, CCT6A, EPN1, ASNS, GTF3C4, THRAP3, HSP90AB2P, ARNT, RPS25, AMOT, RPS6KA3, GPATCH4, PRMT1, DICER1, SARS1,
PICALM, ELMO2, HNRNPDL, SFPQ, EIF3I, HNRNPA3, VARS1, MX1, ATXN10, RBM14, SDHB, MAPKAPK3, SKIC8, EIF3C, GTF2B, CARS1, ZWILCH, SLC25A6, RPL13A, RPS3A, SLIRP, PSMD2, SEC23B, TTLL7, DCAF1,
HNRNPH1, HIF1A, PAK1IP1, SYNCRIP, PES1, SLAIN2, OLA1, GTF2I, ATP1A3, CAPZA1, YWHAZ, SCYL1, MAP2, HSPD1, BMI1, GNAL, RPL18, AGPAT5, KRT19, HNRNPA1, ATAD1, RNH1, KRT1, SLC25A3, TCEAL1,
KPNA6, SOX2, KIF5B, KHDRBS1, LRRC8C, UBE2NL, AGO2, PHGDH, EIF3L, SRP9, GNA13, ERGIC3, FLNB, SNX1, GLIPR2, TNPO2, LARP7, RPL5, COPG2, LRPPRC, RAB15, ANKHD1, MTHFD1, H1-3, MYBBP1A,
TRIM44, RPL27A, RDX, ANAPC15, ATP6V1H, MYL4, SRP68, PRKCD, LDHA, PMVK, SPRR4, PPP2R2A, GMPS, LPCAT2, CSNK1A1, ACTR2, GSTK1, MAPK3, RPL19, UBE3C, TRIP13, RPSA, PFDN2, H1-5, SRSF6,
ADK, LMNB1, SEC61B, PRPF19, AK2, UBA1, RFC4, PFKP, DRG1, DLX4, POLR1C, NDUFS3, PINX1, M6PR, ANXA2, LRRC59, HAT1, SLC25A13, YBEY, RAN, HSPA6, PRPF3, GNA12, SNU13, PLOD1,
CTSD, UBA7, RRP9, CSE1L, ICAM1, SELENBP1, SIRT1, TRAP1, RAP2B, S100A8, STX3, CTSH, AURKA, CAMK2D, STIP1, USO1, DKC1, CTTN, AP3D1, ZBP1, ARHGDIB, HMGA1, RPS28, CCNB3, ACTB,
ACTG1, DDX17, CNOT3, HIP1, RPL38, UBE2M, IFRD1, LYAR, GRK2, ACO2, SLC7A5, SNRPD1, ATAD3A, SF3B2, FBL, EIF4H, MCM7, PSMC3, HSP90AA4P, TUBB4B, RPS11, LAS1L, HNRNPAB, LARP1, KIF5A,
USP9X, MRPL12, TOP2A, TCERG1, KARS1, SMARCB1, ACTN1, ACAT1, CAST, DYNC1H1, PARP1, AGMAT, VCY, IGHG1, HNRNPH2, SRSF1, MYH10, RPS6KA1, HSPA1B, PRDX6, EPB41L4A, CSNK2B, ATP2A2, SYNE1, RAVER1,
QARS, AP1B1, EEF1G, NOL7, PDCD6IP, IGF2BP2, RPL14, KRT16, XRCC5, IKBKB, PSMD4, ACLY, CAPZA2, ARPC4, RALY, HNRNPF, TRIM11, SEC24C, RUFY1, DAP3, PPIA, ILKAP, AFDN, MSN, CAT,
SURF4, HNRNPM, U2AF2, CAPRIN1, SCAP, HSD17B10, HSP90AA2P, KRT10, MRPL19, PDHA1, DDX21, CNOT10, SPANXN4, MSL3, CHMP2A, SNRPB, PLS1, EBNA1BP2, SERBP1, HP1BP3, UBR5, ZNF326, SKIC3, PRR4, ILF2,
EEF1D, GSTP1, DHCR7, CCDC28A, PSMD13, EPRS1, ATP6V1A, POLR2H, SSB, RAB5C, GTF3C1, SEC63, ARF1, HBZ, NAP1L1, PSMC6, NONO, PSMD3, NUP155, PPIL1, CLIP4, HMGB1, MYL6B, RPL27, IST1,
COASY, SLC2A1, KLC1, DDX39A, EIF3CL, RPS9, UBB, FASN, DCTN2, NAA38, CSNK2A2, BABAM2, PSMD12, XPO7, MYO1F, GNB1L, H2BC13, TMEM252, ATP4A, TIA1, COLGALT1, CIRBP, OTULINL, TMED7, ACOT8,
CACYBP, RPL4, NCAPG, GNL3, RPL7, SDCBP, FAF1, HBG1, NUP50, EIF4G2, VCL, PTCD3, GARS1, KANSL2, TICAM2, SLC25A4, OGDHL, SRBD1, DNMT1, RPS5, AP3B1, ARHGAP4, H4C6, HIP1R, GLRX3,
MRPS27, POLB, GEMIN2, CAP1, PRPF8, MAMDC2, SPTAN1, AHNAK, PDCD10, FAM151B, CASP10, TRIM28, PCBP2, NDUFA2, BAG6, ZYX, DDX1, CD2AP, H2AJ, HBE1, CHCHD3, EWSR1, COPE, COPA, CYCS,
YWHAE, AP2M1, TOMM34, IKBKG, TECR, SFXN3, KPNA1, RPL36, SERTAD1, MRPS22, USP7, ENO1, COPZ1, NUP93, FLG2, RPL6, RPL35, TMEM33, DDX50, PUM1, NUP210, SRPRA, WASHC5, RBBP4, FERMT3,
CSK, ALDH18A1, PFKL, HNRNPD, RPL15, RPS6, SERPINH1, SIRT7, DYNC1I1, SND1, LMNA, XPO5, QKI, HYCC2, RBM3, WDR43, MRPS35, CBL, IGSF8, PABPC3, ARHGEF10, XRCC6, TTLL12, POLR2C, HSP90AB1,
C6, CDC37, SEPTIN2, PAFAH1B3, TPR, CD46, EIF4G3, PPP5C, ESYT1, CPSF7, XPO1, GNAT3, KPNB1, DDX6, EHD4, RIGI, PSME3, HARS1, SRSF5, SSR1, ATP2B3, ARF5, HNRNPR, GSK3B, RPL31,
TBC1D15, ITCH, APRT, DIAPH1, RPF2, TMED10, CORO7, ITSN2, XPO4, C1orf35, H1-10, UBQLN1, UQCRC2, FSCN1, GFPT2, TIAL1, EIF4E, RPS8, EIF3H, ATP2B4, LPCAT1, PPT1, PHB1, MYO1E, H2BC15,
ARPC3, ITGA5, EIF4A1, DNAJA2, CORO1C, NOP56, PSMB2, UBR4, NAT10, TNPO1, MEPCE, IKBIP, NUCLEOLIN, S100A7, NASP, SRP14, RPL29, EPB41L2, FCSK, NSUN2, VASP, ANXA1, PHF5A, RPL23, RAC2,
NQO1, HSPA8, EIF4A3, TUBB6, MAPK1, NUP160, PTPN11, CDK9, COPB1, ATP5F1A, EIF4EBP3, USP11, DOCK8, KIDINS220, PCNA, PSMB1, EIF2S1, PRPF4, NR4A1, RPL12, RPL28, ERLIN2, CYFIP2, IQGAP2, ABCE1,
ACTC1, FGF12, LONP1, SH3GL2, RPS4X, DLST, NTPCR, ATP2A3, CNBP, PKM, RAP1B, RPL11, HADHA, GRB2, CCT2, AR, PLS3, WNK1, FKBP8, DHX57, PPA2, IGF2BP1, PRR15, MACROH2A1, CHI3L1,
HNRNPC, ADAMTSL4, MARS1, CARD9, DAZAP1, ATP1A4, NACA, ATP2B2, DHX16, ARHGEF2, GNAO1, NCKAP1L, PPP1CA, TARDBP, CSNK2A1, ATL3, NUDC, RPL21, MCF2L, RPS23, LSM3, IGF2BP3, ACTN3, DIMT1, KTN1,
WWP2, IPO7, WWP1, NQO2, ATG7, DHX36, MEMO1, SNRNP200, ASXL1, DHCR24, RARS1, C1QBP, AGO1, PYCR1, PSMA7, RPS19, RPS6KA2, AIMP1, TMPO, PDHB, UBXN1, PSMA6, ZNHIT6, RPS27

Link: http://www.ncbi.nlm.nih.gov/gene/9733
